lobula complex
Drosophila melanogaster, Alliance of Genome Resources curated wild-type expression

A synaptic neuropil block in the adult brain consisting of the two medial-most synaptic neuropil domains of the optic lobe: the lobula and the lobula plate.

Identifier: FBbt:00045004
Synonyms: LOX
Parent terms: is a synaptic neuropil block; part of adult optic lobe
Child terms with annotated genes: lobula (52); lobula plate (33); adult lobula complex astrocyte-like glial cell (1)

Genes expressed here (10):
- ato (atonal): (adult stage, in situ reporter) PMID:23471010
- br (broad): (pupal stage P6, immunohistochemistry) PMID:19883497
- comt (comatose): (adult stage, immunohistochemistry) PMID:11389191
- dac (dachshund): (third instar larval stage, immunohistochemistry) PMID:24077308
- gce (germ cell-expressed bHLH-PAS): (adult stage, in situ reporter) PMID:28522854
- Met (Methoprene-tolerant): (adult stage, in situ reporter) PMID:28522854
- mGluR (metabotropic Glutamate Receptor): (adult stage, immunohistochemistry) PMID:18464935
- nonA (no on or off transient A): (adult stage, immunohistochemistry) PMID:1740687
- onecut (onecut): (adult stage, immunohistochemistry) PMID:11025207
- rst (roughest): (pupal stage P6, immunohistochemistry) PMID:16380111

Further genes annotated to more specific terms (58):
- vkg (viking)
- dnc (dunce)
- GluClalpha (Glutamate-gated chloride channel subunit alpha)
- sif (still life)
- CG44774 (uncharacterized protein)
- VGAT (Vesicular GABA Transporter)
- Appl (beta amyloid protein precursor-like)
- Cam (Calmodulin)
- Csp (Cysteine string protein)
- Tlk (Tousled-like kinase)
- vvl (ventral veins lacking)
- robo1 (roundabout 1)
- tutl (turtle)
- Cngl (Cyclic nucleotide-gated ion channel-like)
- Bicra (BRD4 interacting chromatin remodeling complex associated protein)
- GABA-B-R2 (metabotropic GABA-B receptor subtype 2)
- Vmat (Vesicular monoamine transporter)
- wake (wide awake)
- e (ebony)
- nAChRbeta2 (nicotinic Acetylcholine Receptor beta2)
- Gycalpha99B (Guanylyl cyclase alpha-subunit at 99B)
- Oamb (Octopamine receptor in mushroom bodies)
- lncRNA:let7C (let-7 Complex)
- Eaat2 (Excitatory amino acid transporter 2)
- Octbeta1R (Octopamine beta1 receptor)
- alrm (astrocytic leucine-rich repeat molecule)
- Dh31 (Diuretic hormone 31)
- gogo (golden goal)
- CASK (CASK)
- ple (pale)
- fru (fruitless)
- dlg1 (discs large 1)
- ort (ora transientless)
- qvr (quiver)
- orb2 (orb2)
- cry (cryptochrome)
- Ugt36D1 (UDP-glycosyltransferase family 36 member D1)
- Gsc (Goosecoid)
- chn (charlatan)
- stan (starry night)
- sca (scabrous)
- Pdcd4 (Programmed cell death 4)
- Mef2 (Myocyte enhancer factor 2)
- Dmtn (Dementin)
- rut (rutabaga)
- Nrx-1 (Neurexin 1)
- Hs6st (Heparan sulfate 6-O-sulfotransferase)
- Alk (Anaplastic lymphoma kinase)
- mir-1000 (mir-1000 stem loop)
- sNPF (short neuropeptide F precursor)
- ey (eyeless)
- VGlut (Vesicular glutamate transporter)
- NetB (Netrin-B)
- nAChRalpha7 (nicotinic Acetylcholine Receptor alpha7)
- ChAT (Choline acetyltransferase)
- alpha-Man-Ia (alpha-Mannosidase class I a)
- Sh (Shaker)
- mir-let7 (let-7)
